# STAT3 (signal transducer and activator of transcription 3)

Organism: Homo sapiens
Source: ChEA3 tissue library, skin
Content: genes co-expressed with the factor in samples of this tissue

Co-expressed genes (300):
AMELX, RP11-402J7.2, MTATP6P11, GSAP, RP11-483M24.2, OR13E1P, INSL5, CTC-325H20.7, YBX1P7, TEX26, VN1R51P, RP11-308D16.1, MTCO1P7, RP11-747H12.7, RP5-926E3.1, MTND4LP24, AC073109.2, MAML3, APOBEC4, AGR3, CRISP2, SUSD4, RP11-467J12.4, CRACDL, TEKT1,
TTC29, RP11-747H12.4, SPDYE19P, RP11-292B8.2, LGALS2, SCGB2A1, RP11-747H7.1, AL365273.1, LRRC9, CIMAP1B, C11orf97, RP11-203L2.3, SQSTM1P1, CFAP90, SFTPA2, CFAP144, CTC-303L1.1, MTCO3P28, ZFP3, CRH, RP11-321E8.8, RBM17P2, RAD17P1, DYNLRB2, FMO2,
RP11-460N20.4, IPCEF1, RP13-383K5.4, DRC9, SLC16A12, RP11-756P10.7, DNAI7, C6orf118, RP11-342A23.1, VTI1BP4, FAM181A, CR392000.1, FABP6, SFR1P1, MS4A8, OR7E47P, RP4-665N4.4, EIF4BP2, RIIAD1, DNAI2, CATSPERD, MTND4P23, H4C7, SF3A3P1, FAM216B,
TTLL9, FRMPD2B, UBXN10, AC007679.4, ARMC3, SPATS1, RP11-1396O13.22, MTRNR2L3, ROPN1L, MARK3P1, ZNF8-ERVK3-1, KCTD9P4, RPS7P3, SPEF1, ZNF736P11Y, RP11-728K20.1, ADGB, PPP1R42, TTLL6, EFHC2, DNALI1, RP3-509I19.6, AF196972.3, UNC5C, CIMAP3,
ARMC2, CCDC74B, DNAI1, CFAP100, CTAGE4, CTD-2020P22.1, LRRC10B, C20orf96, MTAPP1, KIF27, SPMIP6, RPSAP67, ZNF564, C10orf55, OR5K3, PIGZ, GCNT1P1, CTB-16J4.1, C1orf141, WDR86, TMEM14EP, SPATA6, BEND5, NR2C2, ARHGAP9,
RP11-11A9.1, DRC3, POU2AF3, ZNF663P, SNRPCP13, CFAP276, AC007875.2, ERLN, DYNLT5, CCDC81, TRIM38, ITIH4, RALGAPA2, VTI1B, RSPH4A, SNRPCP3, CFAP126, IQUB, EMID1, LRRC70, ZBBX, CCDC17, NPIPB7, MAPK15, FGF20,
SRD5A2, DLEU7, CFAP73, RPS3AP30, ZNF646P1, RP11-274B21.1, ARMH3, CFAP95, PVRIG2P, RPS24P14, RP11-639F1.3, ACR, RP11-405F3.2, MTCO1P48, CROCC2, ANKRD20A11P, SNRPCP14, CCDC78, MAP6, LRRC71, DNAH11, P2RX1, PIK3CG, RNF169, KSR1,
SYK, HSFY2, CFAP161, ATP13A4, SLC4A1APP2, CIMIP1, AC073869.2, CRACR2B, TMEM131, USP24, HLA-E, FBXO36, CLCNKB, LRRC46, CD74, TSPOAP1, MAT1A, DNAH12, H6PD, RP11-346M5.1, AC016772.4, NIP7P3, SLC22A23, TYMP, MTND4P9,
RARA, ZNF519P1, ALOX5, CCDC190, ZZEF1, ANKRD45, AC006014.8, RNF213, TSPAN15, OSBPL6, ZBTB44, ARHGAP32, DYNLT4, SBNO2, MBD2, DOCK11, CSF1R, SDC4P, SNX25P1, PALMD, AC138517.4, ZNF646, LAPTM5, VPS13D, TFF3,
SLC9C2, BPIFB1, KMT5AP1, NEK11, TMEM74B, HS6ST2, KIAA0825, FARP2, C6, CD200R1L, CYP4F29P, ERAP1, SPTAN1, FGD3, MTND4P16, IL10RA, ARSDP1, RPS15AP18, STAB1, CFAP43, CLXN, VWA3A, SDR42E2, RBM17P3, AKAP13,
CTD-2010I16.1, NOD2, SERPINB4, KREMEN1, SFTPB, BBOF1, SPI1, RP11-481N16.1, SLC49A3, PIK3R5, SYNE2, MACF1, TNFSF10, KB-1205A7.1, OR7E122P, ARHGAP30, SFTPD, ARL4AP1, PLA2G4E, ITSN2, RALGDS, HYDIN, HCK, MYCBP2, AHR,
CHI3L2, HSPE1P13, SLCO2B1, MAP2K4P1, SAMHD1, STEAP4, RIPK1, S100A7, LILRA4, CHST9, APOL6, SCGB1A1, FGR, IQSEC1, SIGLEC1, PRKCH, CLIC6, KMT2D, IKZF1, AC026348.1, UTRN, ICA1L, RP1, NIPBL, TMEM190
